# autosomal recessive inheritance

Organism: Homo sapiens
Source: Harmonizome dataset HPO Gene-Disease Associations
Set type: phenotype
Association: gene-phenotype associations by mapping disease genes to disease phenotypes
Measurement: association by data aggregation

A mode of inheritance that is observed for traits related to a gene encoded on one of the autosomes (i.e., the human chromosomes 1-22) in which a trait manifests in homozygotes. In the context of medical genetics, autosomal recessive disorders manifest in homozygotes (with two copies of the mutant allele) or compound heterozygotes (whereby each copy of a gene has a distinct mutant allele). (Human Phenotype Ontology, HP_0000007)

Genes (1722):
SLC26A3, C8A, RPSA, PAX7, DAG1, SC5D, TAT, SLC12A6, GLB1, B3GALNT2, ANTXR1, MTMR2, POMT1, EGR2, WNT3, TRAF3IP2, CTSA, CYP21A2, TBX19, ALG3, GPR179, UBE3B, LTBP2, LPL, PINK1,
TECPR2, CA2, HR, ZNF141, SP7, CLN8, DST, ERCC5, MLC1, BRIP1, ESPN, HPS6, SZT2, NDUFAF3, PROS1, SGCD, PCBD1, PSMB8, PNKP, SLC33A1, DNAJB2, PC, CBLIF, IBA57, LHX4,
ECM1, VPS37A, PEX3, CUBN, BSCL2, MGAT2, SPTA1, RAB18, TACO1, SLC39A4, CYP4F22, GUCY2D, HYAL1, B9D1, CANT1, KRAS, AMN, TNFRSF10B, NTRK1, NDUFA12, SEPSECS, RBP3, CIITA, ABCC6, FGG,
FUT1, F2, TNFSF11, SLC30A2, VHL, AMHR2, CSPP1, SLC34A1, TTC21B, STT3A, CLDN16, FAH, CD8A, LAMA2, SMPD1, RBBP8, ACP2, SNAI2, GAN, SLURP1, CNGA3, TTC19, GNPTAB, PRKN, PNPO,
CSTA, TBXT, TUBB4A, SLC12A3, MATN3, NPR2, MSH6, MPZ, SLX4, SCNN1G, AMACR, ACAN, SLC19A2, PDHX, PDX1, COG5, DPY19L2, DCLRE1C, LRIT3, SLCO2A1, CYP17A1, PLA2G6, COQ8A, POR, LCT,
GJB2, ANKS6, ORC1, SERPINA1, MED23, DNAH11, FAT4, C2, CHST6, CFC1, PXDN, RMND1, EIF2B3, SUCLG1, CYBA, TPO, SCN4A, COL1A1, ANTXR2, CHRM3, CABP2, TUSC3, HFE, EPB42, MLYCD,
IRF8, ASL, TNFRSF11B, CHAT, SH3TC2, SPG11, STAC3, CPT2, DLL3, WDPCP, GJA1, MASP1, KLK4, GRM6, KIF7, ASPA, NDUFA9, NDUFA11, JAM3, POMP, DHTKD1, ROGDI, TYRP1, ABCA1, SPART,
TAF2, KCNQ2, TRAPPC11, COMT, EFTUD2, HPS5, ADA, CD36, NAGLU, C1R, ACAD8, LMAN1, WASHC5, BMPER, FCGR3A, CAVIN1, RAB33B, SKIC3, INPPL1, RASSF1, LRSAM1, NDUFAF4, ABCC8, HPS4, NDE1,
JAK3, RAB3GAP1, HFM1, TUBGCP6, CA8, FOXF1, ACE, FADD, FARS2, ASS1, AP4B1, LTBP4, NDUFS4, COX14, TYROBP, ROR2, MPC1, DSG1, SLCO1B1, HINT1, CYP11B2, POC1A, BMS1, AP4M1, ABAT,
GP6, SMARCAL1, SURF1, AK1, DSC3, EDNRB, DHCR24, ELANE, GLRX5, OBSL1, IL11RA, TRIOBP, PRODH, IL36RN, CEP135, MED25, AIMP1, ZNF469, EFEMP2, DPYS, PROC, C5, DLD, DIS3L2, APOB,
NPC1, TYMP, CYC1, LYST, TBX15, C19orf12, GP1BA, PYCR1, BLNK, MMADHC, TTN, RSPH4A, MKS1, ARL2BP, GUSB, B4GALT1, EVC2, CYP4V2, HSPD1, SLC10A2, PNPT1, GFI1B, AGTR1, AP1S1, ESRRB,
GNRHR, ATP8A2, COL9A1, HPSE2, CD81, ATP6V0A2, TUBB2B, FOXI1, ARHGAP31, NCF4, CEP57, BUB1B, AGXT, CLPP, TECTA, GHRHR, NEK2, HSD11B2, CLCF1, PNPLA2, ERCC4, CEP63, AK2, BBS7, GBA2,
RAG2, PRICKLE1, TF, DNAI1, CTC1, ALOX12B, ENAM, FUCA1, THOC6, COX20, NALCN, HSD17B3, HEXA, SAG, ARSA, GCLC, POMGNT1, ABHD12, F13B, RUBCN, DYSF, ACP5, TCTN1, RAPSN, USB1,
IL10RA, ACSF3, TENM3, KCNJ13, CPS1, SLC11A2, STIL, LRIG2, SERPINF2, PDE6C, PKLR, CHMP1A, SLC34A3, COL11A1, LOXHD1, BIN1, CAV3, WRAP53, RFT1, SLC2A10, CRYBB3, LAMTOR2, PRSS12, SUOX, FOXN1,
CDHR1, PPP2R1B, PIGN, TAPBP, CLDN1, ADAM9, WDR62, CASQ2, STAMBP, CDH3, NR5A1, MKKS, FREM1, PROKR2, KRT5, SNX10, CDSN, BCKDHA, SNAP29, DHH, SLC29A3, GLYCTK, EVC, ST3GAL5, OPLAH,
MALT1, EIF2AK3, CTSK, ZAP70, MOGS, ATP8B1, FTCD, ACTB, CHRND, PGAM2, TJP2, CYP2U1, PEX6, LAMB2, PUS1, OXCT1, SPATA7, LZTFL1, RPGRIP1L, SLC25A38, BLOC1S6, NMNAT1, GNS, FKBP14, HYCC1,
DYNC2I1, PET100, ATOH7, PLCE1, CEP41, EXT1, GPI, DGKE, SPG21, ITGB3, PIK3R5, RNU4ATAC, PDSS2, CYP2R1, BBS10, UGT1A1, ITGA7, POLR1C, EIF2B5, TMEM216, MLH1, CPLANE1, BPGM, VKORC1, PRSS56,
PAX3, PDHB, LHCGR, CDAN1, GNMT, GRN, GCDH, EPX, MRPS16, TMIE, B3GALT6, AURKC, STX11, WWOX, FGF23, DCHS1, PPIB, CTSD, IQCB1, ADAMTS13, DNAAF1, CRPPA, RNF168, DNAI2, C3,
MTPAP, CD3E, LARP7, LRBA, ATP7B, TRH, NOP10, MGP, NDUFS6, GBE1, WNT4, HGSNAT, ATP2A1, GDAP1, TFR2, KIF1A, CNTN2, MERTK, RAX, NBAS, REEP2, SLC6A20, PEX11B, CYP2C19, CARD11,
VPS45, ATP13A2, MOCS2, TAC3, WNT1, SLC6A19, APCDD1, FOXO1, SLC7A14, USH2A, MYO7A, GPC6, KRT14, IER3IP1, MPO, RDH12, SEMA4A, CRYBB1, DPAGT1, AFP, BBS1, C7, KNL1, IGF1R, WNT10B,
GUCY2C, SFXN4, PTEN, B3GNT1, GORAB, DHCR7, FECH, FYCO1, SYCP3, PGM1, ALDH5A1, CP, IL1RN, RAB28, CLN5, MYO5B, SUMF1, RSPH1, TMC1, TBC1D20, CILK1, ACACA, RSPO4, DDB2, NDUFAF2,
NBN, NFU1, KISS1R, CCBE1, CNGA1, PEX7, CD19, PLEKHG5, LDHA, ATP5F1A, GRXCR1, GAMT, MFRP, ABCG8, TTPA, GALNTL5, RSPH9, LHFPL5, FRAS1, BSND, GPSM2, IYD, KCTD7, PNP, FLVCR1,
TWIST2, DSP, POLR3A, LYRM4, FGF20, TGM1, SLC25A3, PCYT1A, SCO2, PRF1, KCNJ10, LRTOMT, PIGM, DTNBP1, CLCNKB, WDR35, CIDEC, DNM2, DNAJC6, HADH, SCNN1B, ENPP1, MARS2, PIK3CA, NECTIN1,
DPYD, TUFM, MTRR, RECQL4, GHR, IFNGR1, CDC6, HPS1, COL6A1, APTX, GSC, LPIN1, GLDC, LRP4, ALDH3A2, BOLA3, PITX2, ADAMTSL4, COL7A1, CPAP, NCF1, AQP2, FAN1, MUSK, DNAJC19,
AGK, ARG1, GRHPR, DMP1, COL6A2, PALB2, CTSC, OSTM1, GBA1, USH1G, TMCO1, TNFRSF13C, SECISBP2, ARSB, MCOLN1, IL10RB, ZFYVE26, PTPRQ, ETFA, TMPRSS15, MYO1E, AP4S1, CLCN7, ANO10, CORO1A,
SLC19A3, ALX1, HTRA1, GLUL, DSG4, FGB, ADK, PRKAG2, DDOST, CD3G, TCTN3, ROBO3, ADA2, GATA6, NSUN2, FANCD2, EIF2B1, BCHE, OTOGL, GCH1, CCN6, IFT140, SPR, TFG, WT1,
NGF, LIFR, CRLF1, COX10, BRCA2, TALDO1, ALDH1A3, NDRG1, AGA, AGPAT2, TIA1, BMP1, SDHA, ANK3, DDHD2, MTO1, FLNB, TMPRSS3, TSEN54, SERPINC1, OCA2, SLC2A2, GRK1, CYP27A1, VWF,
ZP1, CLN6, CASP8, TDP1, PEX5, FAM20C, IMPG2, BBS12, MANBA, SERPINE1, PEX26, TK2, DYNC2I2, BTD, CHKB, NEK8, ZMPSTE24, IRF1, ERCC1, PRDM5, TP53, KL, ERCC8, PROP1, PLOD2,
MED17, TRIP11, NDUFAF1, PTPRO, GH1, KLHL3, IGF1, FOLR1, CLDN14, SLC5A2, HK1, BPNT2, IL21R, GPD1, CEP152, ITGA8, FASTKD2, CIB2, SBF1, SLC4A11, PRKCD, ORC4, CNNM4, DDR2, ACADS,
EARS2, BRAF, RPE65, CEP164, SLC25A1, DCAF17, GFPT1, ITGB2, HOXC13, FGD4, PPT1, RARS2, MPLKIP, ATP6AP2, OPA3, MAN2B1, GCSH, MAP3K8, PEX1, BEST1, RXYLT1, AHCY, NME8, FANCC, VPS13B,
ASXL1, DOCK6, OTOG, DNAAF2, SKIC2, TSHB, KCNJ11, ACADVL, UQCRC2, TAP2, NDUFS3, FOXRED1, AKR1D1, DBT, IHH, ELMOD3, ADAMTSL2, MCM4, IL7R, SLC26A2, PDP1, CYB5R3, TNFRSF13B, EGFR, APOE,
PLA2G5, LFNG, SYNJ1, MRE11, ARFGEF2, MRPL44, GTF2H5, RIN2, DNAAF5, OTOA, SLC7A9, MGME1, COQ2, SLC38A8, SLC5A5, LRP2, IGLL1, UVSSA, ERCC6L2, PDE6A, DBH, HLCS, SLC25A12, PIP5K1C, PCDH15,
TACR3, EXOSC3, SERPINF1, PIGL, LIPC, RHO, IL2RA, POLE, CAPN3, NPHP1, IGHMBP2, NHLRC1, FKBP10, WNK1, PLG, SLC26A5, CFH, VPS33B, CCDC8, SETX, TBC1D24, FOXE3, NR2E3, KLKB1, EIF2B4,
XPNPEP3, IL17RA, MYO6, SPTBN2, PDE6H, CD59, NT5E, EOGT, NDUFV1, ARL13B, PMP22, GP1BB, ABCA12, COL18A1, HPD, LAMC2, PHKB, ILDR1, PFKM, C1QC, CYP26B1, SBF2, ABCB11, HOGA1, ZNF423,
PNLIP, TCTN2, L2HGDH, PDE6G, RTEL1, MYH2, ACADSB, ABCD4, UBR1, COL1A2, AP5Z1, GJB4, SERPINA6, ST3GAL3, TREH, IFT172, MMP2, SPINK1, CLCN2, COA5, TMEM237, ALDH7A1, DGUOK, MCEE, AKR1C2,
CRBN, ESCO2, TMEM165, SLC7A7, BBS9, ALDOB, DOLK, PTPRC, NEU1, NAGS, PARK7, CNGB1, FAM20A, MPV17, GRM1, FH, CR2, PGAP2, DPM2, PJVK, PLOD3, ANO6, B4GALT7, FANCL, RBM8A,
TRIM2, KHDC3L, RBM28, NNT, LCAT, NIN, PNPLA1, SCARF2, ING1, UNC13D, GSS, LAMB3, FSHB, RNASEH2B, DARS1, TTC7A, B2M, CERS3, SRD5A2, SMOC1, COL4A3, COLEC11, RPIA, HARS2, SLC30A10,
DYM, WNT10A, KCNJ1, CUL7, PCNT, CHST14, EDN1, FKTN, CFI, UMPS, ETHE1, NGLY1, RFXAP, ALDH4A1, BBS4, ACADM, CRADD, IDUA, TG, GJB6, GSR, LMF1, GMPPB, TSFM, CCT5,
PDE6D, PIGV, NEUROG3, CACNA1D, HSPG2, SLC46A1, PIK3R1, GP9, B3GLCT, APRT, FREM2, AMH, SARS2, CRH, VTI1A, FBXL4, AGL, ABCC2, SPINK5, KCNQ1, MCPH1, TWNK, KARS1, FLVCR2, PLCD1,
ACOX1, AICDA, BMPR1B, PRSS1, DNAL1, NKX2-6, SYT14, SLC22A12, NDUFV2, HPS3, DRC1, ORC6, GFM1, GRIP1, EDAR, GALNS, COG6, AHI1, LARS2, PAH, RPGRIP1, G6PC1, SDCCAG8, CATSPER1, COX4I2,
GALT, SLC25A15, NDUFS8, KERA, QDPR, WDR81, MTTP, LMBRD1, SOBP, HMX1, PCCA, LCA5, STAG3, CD79A, SLC36A2, FANCM, GAD1, RET, CD27, SPECC1L, POLR3B, ADAMTS17, SLC45A2, SLC39A13, STIM1,
FSHR, SAMHD1, EXPH5, PHYH, CRX, SERPINH1, DNMT3B, RHAG, NEFL, GOSR2, PSPH, PSAT1, FBLN5, TULP1, FA2H, NHP2, GLE1, ERCC2, ALOXE3, RTTN, ATP6V0A4, SCARB2, DDX11, CYP1B1, PMM2,
GFER, MYO3A, TECR, SI, DHDDS, JUP, TNNT1, DDHD1, UQCRQ, TMEM70, IVD, ADAR, PCK1, DLEC1, MMP9, IRF4, SLC5A1, SLC4A4, ABHD5, BBS5, COG1, ELOVL4, TPMT, SERPINB7, AAAS,
FERMT3, PLCB1, CEBPE, CFAP298, RFXANK, IFT27, MUTYH, LRAT, VPS13A, ATP5F1E, TCAP, NCF2, EIF2B2, FBP1, POMC, MCCC1, PLEC, TYR, CFD, C12orf57, MEOX1, DES, SLC26A4, OGDH, NPHP4,
DPM3, ODAPH, FXN, TSHR, CC2D2A, SIX6, NDUFA2, DNAAF3, NIPAL4, AGPS, TSPYL1, LTBP3, WDR19, KISS1, LPAR6, CYP11B1, F7, SYNE4, HYDIN, ACO2, TRIM32, PLOD1, MSH2, EMG1, PLCB4,
ACAD9, CHUK, ITCH, ATCAY, SP110, ADAMTS10, ESR1, CAV1, ALMS1, PDSS1, SLC3A1, EDN3, SCN9A, NKX3-2, PSMC3IP, RMRP, FAM161A, CDK5RAP2, SAMD9, VIPAS39, DNAH5, TMEM138, TTI2, STXBP2, PAX2,
SERPINB6, HSD3B7, GIPC3, CNTN1, NEK1, ERCC6, BANF1, MOCS1, SLC22A5, OAT, C1QB, B4GALNT1, EPG5, ODAD1, VSX2, STT3B, SLITRK6, ABCG5, THRB, PANK2, CRTAP, WNT7A, TPP1, ADAMTS18, HES7,
MYL3, TRMU, VAX1, GATAD1, EPHX1, LIPA, ICOS, RNASET2, LBR, CDT1, GLIS3, ISCU, LMNA, MRPL3, ECEL1, RAG1, CSTB, F12, CTNS, P2RY12, FANCF, GALNT3, LINS1, C1QA, APOC2,
SEC23A, CARD9, SPG7, DSC2, COL11A2, F11, SLC17A5, HEPACAM, PSAP, LIPH, SLC6A5, ANGPTL3, TNNI3, CNGB3, EIF4A3, GLRB, CLN3, AP4E1, TICAM1, HESX1, ITGA2B, COQ6, SFTPB, GLIS2, IGHM,
SLC25A4, MMACHC, TRPM6, CD151, CCDC88C, TNFRSF11A, TPM3, AUH, BLM, CYP7B1, STAR, AASS, OCLN, FTO, SLC25A13, PAX1, ALAD, MVK, ADGRG1, HGF, BRAT1, ERCC3, DRC2, OTOF, RBP4,
UPB1, ACY1, ASAH1, SEC23B, INSR, ABCB4, C4A, GPX1, SLC12A1, DOK7, TRAC, RAD51C, KIF1C, CCDC39, RYR1, XPC, GALK1, GNE, MCM6, ETFB, PIGO, GDF1, MSRB3, NUBPL, SLCO1B3,
HARS1, CHRNB1, HADHB, HAX1, FMO3, ARL6, MEFV, MC2R, PDZD7, COG4, HGD, TRDN, SLC24A1, RP2, PHKG2, WDR72, CFAP53, POLG, SDHAF1, CDIN1, G6PC3, MMAB, AKT2, COX6B1, VDR,
ATP6V1B1, CFAP418, RDX, ALDH18A1, SLC34A2, NAGA, WHRN, ZNF513, F13A1, PRCD, CYB5A, NT5C2, CEP290, SLC25A22, NDUFAF6, NDUFS2, MAK, NDUFA10, RLBP1, CPN1, NPC2, MPL, BLVRA, CPT1A, MLPH,
DLAT, NDUFB3, LDLRAP1, DNAAF11, C6, TUBA8, TSPEAR, TH, WRN, CISD2, COX15, SOX18, CERKL, DHFR, CYP26C1, DECR1, ZBTB16, TMEM231, MFN2, MTR, UROS, FIG4, SRD5A3, SIGMAR1, SMN1,
PEX12, TNF, SLC35D1, AARS2, CTH, LIAS, TAP1, COL27A1, COG8, CSF2RB, HMOX1, TMEM126A, SUCLA2, NLRP7, MRAP, PGR, NRXN1, NDUFAF5, GGCX, PDE6B, ENO3, WIPF1, VRK1, LTC4S, RAD50,
TMEM67, TSEN34, FBXO7, PTS, TCN2, FOXE1, SLC52A2, EGF, USH1C, NBEAL2, MAT1A, CA12, LAMB1, PYGL, BLOC1S3, MPDZ, TCIRG1, BCS1L, BCKDHB, CD3D, SLC25A19, GDF6, DYNC2H1, CAT, MYO5A,
IRX5, AIPL1, TGM5, NDUFS7, TYK2, CBS, PTH1R, TSEN2, SOD1, CYP19A1, SBDS, COQ9, DNAAF4, TACSTD2, MEGF10, SHOX, KCNV2, PCCB, DARS2, BFSP1, P3H2, GALE, PKHD1, ZMYND10, PMS2,
SLC37A4, ALDOA, CHRNE, PEX16, ASNS, COL9A2, GJB3, TNXB, PHC1, POMT2, CLRN1, SLC4A1, SLC35C1, IFT122, CCDC40, DLX5, CFTR, COL17A1, TREX1, GNAT2, PRX, MTRFR, PNPLA6, CHST3, PEX2,
GYS2, DDB1, IFT80, RAB27A, SGSH, CD96, ALPL, PCARE, DMGDH, SLC67A1, CHRNG, CACNA2D4, PRG4, FGA, EIF2AK4, DOCK8, RETREG1, FGF3, LIPN, LHX3, PIGT, MYO15A, P3H1, ODAD2, ALG11,
CABP4, COL2A1, ZNF335, RRM2B, MEGF8, TBCE, RIPK4, DSE, EYS, CTDP1, RFX6, GLRA1, MS4A1, DDC, NODAL, F5, EPM2A, MSTN, INPP5E, HJV, LRP5, CTSF, DPM1, ST14, ATR,
ORAI1, XPA, HBB, SLC35A1, GNPAT, PRKRA, SGCB, NT5C3A, HOXA2, ABCA3, UNC93B1, AP3B1, GATM, DUOXA2, RFX5, RNASEH2C, ANO5, ERLIN2, CHRNA1, SELENON, TPK1, BBS2, ARHGDIA, SPINT2, CDH23,
CC2D1A, LAMC3, TBX21, LRPPRC, WFS1, ITK, LRMDA, ADGRV1, NKX2-5, PROM1, IGFBP7, ZBTB24, B3GAT3, HSD17B4, LARGE1, NDUFB9, PHGDH, PLEKHM1, RELN, TTC8, NEB, COASY, SGCA, TBXAS1, FGFR2,
AFG3L2, CHSY1, IKBKB, DNAAF19, HIBCH, ZNF592, MAN1B1, IRAK4, ELP1, TRAPPC9, DUOX2, SLC52A3, MMAA, COLQ, NUP62, CRYAB, ALG1, HOXB1, PTPN14, HADHA, C8B, POLH, DNASE1L3, HMGCL, PIEZO2,
LMBR1, PEX10, RAB23, SPAG1, YARS2, MTHFR, GM2A, KRT85, IDH3B, XDH, RNF216, BAAT, RAB3GAP2, NPHP3, MCCC2, UNG, IFT43, KIFBP, EPCAM, ACAT1, ERBB3, STRA6, PEX14, ADAM17, FKRP,
SLC1A1, FCN3, ETFDH, CPA6, ITGB4, FTL, ELAC2, HERC2, ATIC, SLC35A3, MMP20, REN, CLCN1, AGT, AIRE, CRB1, VLDLR, PRRX1, SOST, PAX6, AMT, F10, SLC25A20, COL4A4, GAA,
KLHDC8B, STAT1, MRPS22, COL6A3, MCFD2, ADSL, SMOC2, ATM, TRIM37, PHOX2A, B9D2, SGCG, MFSD8, DHODH, PYGM, GNPTG, CD79B, GYS1, CYP27B1, CD320, SNIP1, ASPH, GDF5, ALS2, RNASEH2A,
SCN5A, CLEC7A, KPTN, GMPPA, LAMA3, GJC2, SACS, ADAMTS2, CFL2, ERBB2, NPHS1, SCNN1A, NDUFA1, TREM2, D2HGDH, SLC2A1, FZD6, UROC1, ATPAF2, GALC, SIL1, CLDN19, CD40, COQ8B, UQCRB,
INVS, PAPSS2, ASPM, PCK2, KCNE1, MTFMT, KLHL41, CD247, AGRN, NPHS2, CYP24A1, ABCA4, POMGNT2, PEPD, GRIK2, ASPNAT, TBX1, UCHL1, POU1F1, SERAC1, HPGD, H6PD, STRADA, SLC6A3, KAT6B,
DDX59, ADCY1, STK4, MESP2, ITGA6, MYH3, NDUFS1, PRKAR1A, FERMT1, SLC24A5, TMPRSS6, GYG1, MARVELD2, FANCI, MMUT, HYLS1, TDRD7, SAR1B, ADAT3, ALG6, MPI, UTP4

Link: http://compbio.charite.de/hpoweb/showterm?id=HP:0000007
